# sult2b1

Organism: Homo sapiens
Source: Harmonizome dataset GeneRIF Biological Term Annotations
Set type: biological term
Association: gene-biological term associations from literature-supported statements describing functions of genes
Measurement: association by literature curation

sulfotransferase family, cytosolic, 2B, member 1. Sulfotransferase enzymes catalyze the sulfate conjugation of many hormones, neurotransmitters, drugs, and xenobiotic compounds. These cytosolic enzymes are different in their tissue distributions and substrate specificities. The gene structure (number and length of exons) is similar among family members. This gene sulfates dehydroepiandrosterone but not 4-nitrophenol, a typical substrate for the phenol and estrogen sulfotransferase subfamilies. Two alternatively spliced variants that encode different isoforms have been described. [provided by RefSeq, Jul 2008] (NCBI Entrez Gene Database, 6820)

Genes (4):
- VDR (vitamin D receptor)
- CYP1B1 (cytochrome P450 family 1 subfamily B member 1)
- SULT2B1 (sulfotransferase family 2B member 1)
- HSD17B2 (hydroxysteroid 17-beta dehydrogenase 2)
